Relations of Homo sapiens VEGFB in MSigDB transcription factor motif sets, through Pathway Commons

VEGFB has its expression controlled by E2F1; ELK1; GABPA; GABPB2; GTF3A; MAZ; MYOD1.